MP_ABNORMAL_VESTIBULAR_GANGLION_MORPHOLOGY
Mus musculus, MSigDB 2026.2.Mm, Mammalian Phenotype Ontology

any structural anomaly of the group of neurons associated with the vestibular part of the eighth cranial nerve that are involved in equilibration

Exact source: MP:0002856

Members (25):
Arsa, Atf2, Bdnf, Eya1, Gabrb3, Grxcr1, Hoxa1, Kcnj10, Man2b1, Mcoln3, Myo6, Myo7a, Ntf5, Ntrk2, Ntrk3, Otop1, Pax2, Pjvk, Pou4f1, Pou4f3, Scube1, Slc9a1, Slitrk6, Tbx10, Tfap2a
